microRNA set: Mgrn1
Species: Mus musculus
Database: miEAA, miRTarBase mature

microRNAs (1):
- mmu-miR-124-3p
